microRNA set: NONMMUG016994
Species: Mus musculus
Database: miEAA, NPInter mature

microRNAs (70):
mmu-miR-378a-3p mmu-miR-20b-5p mmu-miR-140-5p mmu-miR-369-3p mmu-miR-590-5p mmu-miR-137-3p mmu-miR-423-3p mmu-miR-196a-5p mmu-miR-328-3p mmu-miR-344d-3p mmu-miR-1193-3p mmu-miR-185-5p mmu-miR-362-5p mmu-miR-342-3p mmu-miR-206-3p mmu-miR-6382 mmu-miR-141-3p mmu-miR-3064-5p mmu-miR-290a-5p mmu-miR-93-5p mmu-miR-882 mmu-miR-193b-3p mmu-miR-302c-3p mmu-miR-6539 mmu-miR-370-3p
mmu-miR-493-3p mmu-miR-379-5p mmu-miR-351-5p mmu-miR-429-3p mmu-miR-142a-3p mmu-miR-6921-5p mmu-miR-106b-5p mmu-miR-6383 mmu-miR-149-5p mmu-miR-376b-3p mmu-miR-7a-5p mmu-miR-190a-5p mmu-miR-293-5p mmu-miR-7220-3p mmu-miR-7b-5p mmu-miR-33-5p mmu-miR-320-3p mmu-miR-6367 mmu-miR-106a-5p mmu-miR-500-3p mmu-miR-17-5p mmu-miR-344e-3p mmu-miR-193a-3p mmu-miR-3085-3p mmu-miR-448-3p
mmu-miR-1a-3p mmu-miR-128-3p mmu-miR-200c-3p mmu-miR-6370 mmu-miR-6395 mmu-miR-3473a mmu-miR-20a-5p mmu-miR-409-3p mmu-miR-22-3p mmu-miR-410-3p mmu-miR-292a-5p mmu-miR-6349 mmu-miR-374c-5p mmu-miR-877-5p mmu-miR-377-3p mmu-miR-411-3p mmu-miR-302d-3p mmu-miR-196b-5p mmu-miR-340-5p mmu-miR-6394
